Organism: Homo sapiens
Source: Harmonizome dataset TargetScan Predicted Conserved microRNA Targets
Set type: microRNA
Association: target gene-microRNA associations predicted using conserved miRNA seed sequences
Measurement: association by computational motif search

Genes (384):
LIPA, AMN1, LZTS3, MMD, TMEFF2, ANAPC7, MBOAT7, HMGN5, SPATS2, OLFM1, TESK2, VASN, SCUBE2, PTPN3, SPICE1, ZEB2, CLEC7A, CCNJ, IL15, TMBIM6, ORMDL2, YBX2, CDK5, ZBTB26, CNTF,
FAM120C, METAP1, PRKRIP1, ERBB3, DLC1, FAM120A, FOXN1, CD2BP2, MRPL22, STRADA, ZDBF2, SHFL, TMEM185B, TGFBR1, SGO1, LGALS9C, CENPB, LGALS9, OLFML1, BSCL2, DDIT3, NEUROD1, MARCHF4, ACER2, KCMF1,
DCLK1, MEGF8, TLR6, RTL5, PAPPA, SMARCC1, RPP14, RSAD2, TOB2, C6orf89, NOTCH1, RAB11FIP5, FOXF1, RIMOC1, MCL1, EDC3, SLC38A7, SAYSD1, LDB3, MMS19, SERF2, ITPKB, CHD3, ERGIC1, PAM,
PBX2, GLYATL3, STIMATE-MUSTN1, DHRS4L1, RNF220, MUSTN1, PFN2, CHTF8, UGGT1, ZNF704, C10orf105, DHRS4, NOVA1, EPC2, RGS2, DLG3, VTCN1, MAK16, SNX29, NPM1, NCAN, CYP19A1, WSCD1, ATP8B4, SLC35B2,
ST6GALNAC6, RTN3, FMN2, SYNPO, LRRC4, TMED4, SEMA3G, GABARAP, PANK3, RIMBP2, HDLBP, WIPF2, TYW5, RAP1GDS1, PTEN, DHRS4L2, SPNS2, IPPK, GRM5, USB1, TMEM150C, STX7, AAMP, MBD2, ALG1,
TNFAIP1, CXCL16, BORA, PCGF2, ZMYM3, SYNPO2L, DLGAP1, ZBTB18, AXIN2, ZMAT3, CLASP1, TMED9, GTPBP2, BPIFB4, CD79A, HMGN2, CPLX2, TXNDC17, ENY2, HOOK3, CCDC174, CBX5, KCNN4, ETV5, SLC25A17,
C10orf95, CLCF1, THSD7A, CTNNA1, MYCL, TCEAL6, RAB6B, ALKBH5, CSMD1, STK24, RAB3GAP2, YWHAZ, LRRC8B, FAM53C, NF2, HS1BP3, BMP2, TOMM20, ADCY5, MAST3, TCEAL3, ERCC6L2, PGRMC2, COL19A1, ZBTB33,
TMEM41A, C6orf62, ARID5B, RIC8B, CBL, CPLX3, SLC5A3, ARCN1, C2, RANGAP1, CACNA1A, CEP63, ZFHX4, ARHGAP44, RNF44, CHD1, KLHL15, ARHGAP1, TRABD2B, GABRA5, TMEM170B, RAPGEFL1, SKP1, YWHAG, TLK2,
CBLL1, ZDHHC18, CTPS2, ZFHX3, HNRNPUL2, PRKAR1A, MTURN, ARHGAP36, TM4SF1, GLP1R, ZMYND11, SLCO2B1, GPC6, LBH, WDR33, TIGD3, CACNG2, SERPINE1, PLEKHH1, CELSR2, NRAS, KLF12, AAK1, TMX1, PALM,
SLC7A1, CDH3, CIAO1, GJB4, RLIM, BAHD1, PRRC2B, KDM7A, RAB2A, PTPN9, RNF149, PIP4K2C, RAB11A, CENPP, GOPC, ARHGAP31, CA5B, TCEANC2, CANX, SIX3, PMEPA1, RABL3, DESI1, CNNM2, SLC6A8,
RAB29, AP2B1, GIGYF2, TMED10, SYNGAP1, MYO5A, MTHFD2, STIM1, FXYD6, ADARB2, TRIM66, TENT4B, GFOD1, LARP1, FRMPD4, LRRC19, TENT4A, HEMK1, GNG2, LMAN2L, INKA2, CADM1, TTPAL, RCAN1, RNF169,
KATNIP, FIGNL2, PURB, EFNA5, PIM2, FZD3, DGKG, WDR82, SLC22A15, C11orf58, PSKH1, LARP1B, CPSF6, SRRM4, FOXJ3, NLGN2, KCTD15, DGKB, BLTP3A, ANKRD28, MOB3B, IER5L, KCNIP3, MOB1B, SMARCD1,
SHB, ZNF609, BDNF, ARL3, DNAJC5, RALGAPA2, EDAR, TLX2, TENM4, PLXDC1, GATAD2B, GAS7, TFRC, PAN3, DHDDS, PPP1R9A, PDPR, RUNX1T1, AGPS, SHISA9, FURIN, PUM2, IGF1, C11orf87, SHANK2,
NTRK2, ANTXR2, ATXN1L, SCRT2, SP1, RORA, MKLN1, PCGF3, PLCXD3, DNAL1, TM4SF18, CIT, RBBP4, SMIM12, TTC28, LRATD2, NSD1, GOSR1, KCNE4, PERP, PPARGC1B, ADIPOQ, AMOTL1, FRS2, MBNL3,
CD84, CDON, NACC2, CSRNP3, FAM53B, INO80D, COLGALT2, SYT2, NSL1, ATP2B2, ZBTB8A, PCYT1B, EPHA7, ZMYM2, STEAP2, MYO6, MICAL3, FOXP4, TNFSF15, SF3B3, ATXN7L3, KSR2, ANKRD52, FOXP2, TTC33,
EPB41L5, BNC2, UBASH3B, SMU1, TSPYL5, ELFN2, LOC100130705, DUSP4, RCC2

Set: hsa-miR-3153
Link: http://www.targetscan.org/cgi-bin/targetscan/vert_70/targetscan.cgi?mirg=hsa-miR-3153
